Organism: Homo sapiens
Source: miEAA, miRTarBase mature

microRNAs (22):
- hsa-miR-7151-3p
- hsa-miR-6847-3p
- hsa-miR-4505
- hsa-miR-3187-5p
- hsa-miR-6811-3p
- hsa-miR-5787
- hsa-miR-4438
- hsa-miR-214-5p
- hsa-miR-5693
- hsa-miR-24-3p
- hsa-miR-335-5p
- hsa-miR-5189-5p
- hsa-miR-1285-3p
- hsa-miR-128-3p
- hsa-miR-6514-3p
- hsa-miR-7977
- hsa-miR-3681-3p
- hsa-miR-4284
- hsa-miR-5689
- hsa-miR-6860
- hsa-miR-612
- hsa-miR-216a-3p

microRNA set: POPDC2
